Organism: Bos taurus
Source: Gene Ontology annotations
Aspect: biological process
Evidence codes: IBA biological aspect of ancestor; IDA direct assay; IEA electronic annotation; IMP mutant phenotype; ISS sequence or structural similarity; TAS traceable author statement

Genes annotated directly (11):
- BCL3 (BCL3 transcription coactivator): involved in, ISS; IEA
- C18H19orf48 (chromosome 18 C19orf48 homolog): involved in, IBA
- HYAL1 (hyaluronidase 1): involved in, IEA; ISS in interaction with taxon 11746
- HYAL2 (hyaluronidase 2): involved in, ISS in interaction with taxon 11746
- MX1 (MX dynamin like GTPase 1): involved in, IDA PMID:19951175; IMP PMID:22385204
- MX2 (MX dynamin like GTPase 2): involved in, IDA PMID:17119954; IEA
- OAS2 (2'-5'-oligoadenylate synthetase 2): involved in, TAS PMID:17024523
- RSAD2 (radical S-adenosyl methionine domain containing 2): involved in, ISS; IEA
- SMPD1 (sphingomyelin phosphodiesterase 1): involved in, ISS; IEA
- URI1 (URI1 prefoldin like chaperone): involved in, IEA; ISS
- ZC3HAV1 (zinc finger CCCH-type containing, antiviral 1): involved in, IBA; IEA

Genes annotated directly: involved in, IEA (33):
- ACTA2 (actin alpha 2, smooth muscle)
- APOB (apolipoprotein B)
- CCT5 (chaperonin containing TCP1 subunit 5)
- DHX58 (DExH-box helicase 58)
- EIF2AK2 (eukaryotic translation initiation factor 2 alpha kinase 2)
- FOXP3 (forkhead box P3)
- GTF2F1 (general transcription factor IIF subunit 1)
- HSPB1 (heat shock protein family B (small) member 1)
- HYAL3 (hyaluronidase 3)
- IFI44L (interferon induced protein 44 like)
- IFIH1 (interferon induced with helicase C domain 1)
- IFIT2 (interferon induced protein with tetratricopeptide repeats 2)
- IFIT3 (interferon induced protein with tetratricopeptide repeats 3)
- IFIT5 (interferon induced protein with tetratricopeptide repeats 5)
- IFNAR1 (interferon alpha and beta receptor subunit 1)
- IFNGR1 (interferon gamma receptor 1)
- IFNK (interferon kappa)
- IL17RA (interleukin 17 receptor A)
- IL21 (interleukin 21)
- IRAK3 (interleukin 1 receptor associated kinase 3)
- ISG15 (ISG15 ubiquitin like modifier)
- ISG20 (interferon stimulated exonuclease gene 20)
- IVNS1ABP
- LOC100139670 (interferon-induced protein with tetratricopeptide repeats 1)
- MST1R (macrophage stimulating 1 receptor)
- NMI (N-myc and STAT interactor)
- NPC2 (NPC intracellular cholesterol transporter 2)
- ODC1 (ornithine decarboxylase 1)
- PIM2 (Pim-2 proto-oncogene, serine/threonine kinase)
- RIGI (RNA sensor RIG-I)
- TBX21 (T-box transcription factor 21)
- TLR8 (toll like receptor 8)
- YJU2B (YJU2 splicing factor homolog B)

Further genes annotated to more specific terms (143):
- A0A3Q1LPD3
- A0A3Q1MA43
- AGBL5 (AGBL carboxypeptidase 5)
- AICDA (activation induced cytidine deaminase)
- AKAP1 (A-kinase anchoring protein 1)
- APOBEC3H (apolipoprotein B mRNA editing enzyme catalytic subunit 3H)
- APOBEC3Z1 (apolipoprotein B mRNA editing enzyme, catalytic polypeptide-like 3A)
- ATAD3A (ATPase family, AAA domain containing 3A)
- ATF2 (activating transcription factor 2)
- BNIP3L (BCL2 interacting protein 3 like)
- BPIFA1 (BPI fold containing family A member 1)
- CCL5 (C-C motif chemokine ligand 5)
- CD207 (CD207 molecule)
- CGAS (cyclic GMP-AMP synthase)
- CHMP3 (charged multivesicular body protein 3)
- CHUK (component of inhibitor of nuclear factor kappa B kinase complex)
- CNOT7 (CCR4-NOT transcription complex subunit 7)
- CXCL10 (C-X-C motif chemokine ligand 10)
- DDIT4 (DNA damage inducible transcript 4)
- DDX56 (DEAD-box helicase 56)
- DHX15 (DEAH-box helicase 15)
- DHX16 (DEAH-box helicase 16)
- DUOX1 (dual oxidase 1)
- DUS2 (dihydrouridine synthase 2)
- F2RL1 (F2R like trypsin receptor 1)
- FADD (Fas associated via death domain)
- G3BP1 (G3BP stress granule assembly factor 1)
- GARIN5A (golgi associated RAB2 interactor 5A)
- GSDME (gasdermin E)
- HERC5 (HECT and RLD domain containing E3 ubiquitin protein ligase 5)
- HIF1A (hypoxia inducible factor 1 subunit alpha)
- HSP90AA1 (heat shock protein 90 alpha family class A member 1)
- IFI6 (interferon alpha inducible protein 6)
- IFNAR2 (interferon alpha and beta receptor subunit 2)
- IFNB1 (interferon, beta 1, fibroblast)
- IFNB2
- IFNB3 (interferon, beta 3)
- IFNE (interferon epsilon)
- IFNL3 (interferon lambda 3)
- IFNLR1 (interferon lambda receptor 1)
- IKBKE (inhibitor of nuclear factor kappa B kinase subunit epsilon)
- IL6 (interleukin 6)
- IRF1 (interferon regulatory factor 1)
- IRF3 (interferon regulatory factor 3)
- IRF5 (interferon regulatory factor 5)
- IRF7 (interferon regulatory factor 7)
- KAT2A (lysine acetyltransferase 2A)
- LGALS8 (galectin 8)
- LOC100298356 (bone marrow stromal antigen 2)
- LOC101902055 (interferon lambda-4)
- LOC112441453 (interferon lambda-3)
- LOC112441471 (interferon beta)
- LOC112441484 (interferon-induced transmembrane protein 3)
- LOC112441507 (bone marrow stromal antigen 2)
- LOC112444847 (interferon-induced transmembrane protein 1)
- LOC112447878 (interferon beta-3)
- LOC525550 (interferon beta-2)
- LOC526787
- LOC618737 (bone marrow stromal antigen 2)
- LOC784525 (interferon beta-2)
- MAP3K14 (mitogen-activated protein kinase kinase kinase 14)
- MAPK11 (mitogen-activated protein kinase 11)
- MARCHF2 (membrane associated ring-CH-type finger 2)
- MBL2 (mannose binding lectin 2)
- MID2 (midline 2)
- MMP12 (matrix metallopeptidase 12)
- MYD88 (MYD88 innate immune signal transduction adaptor)
- MYO1F (myosin IF)
- NCBP1 (nuclear cap binding protein subunit 1)
- NCBP3 (nuclear cap binding subunit 3)
- NDUFAF4 (NADH:ubiquinone oxidoreductase complex assembly factor 4)
- NFKBIZ (NFKB inhibitor zeta)
- NLRC5 (NLR family CARD domain containing 5)
- NLRP1 (NLR family pyrin domain containing 1)
- NMB (neuromedin B)
- NMBR (neuromedin B receptor)
- OAS1X (2',5'-oligoadenylate synthetase 1, 40/46kDa)
- OAS1Y (2',5'-oligoadenylate synthetase 1, 40/46kDa)
- OASL (2'-5'-oligoadenylate synthetase like)
- OTUD4 (OTU deubiquitinase 4)
- PBLD (phenazine biosynthesis like protein domain containing)
- PDE12 (phosphodiesterase 12)
- PMAIP1 (phorbol-12-myristate-13-acetate-induced protein 1)
- PML (PML nuclear body scaffold)
- POU2AF1 (POU class 2 homeobox associating factor 1)
- PQBP1 (polyglutamine binding protein 1)
- PRF1 (perforin 1)
- PYCARD (PYD and CARD domain containing)
- RELA (RELA proto-oncogene, NF-kB subunit)
- RIPK3 (receptor interacting serine/threonine kinase 3)
- RNASE6 (ribonuclease A family member 6)
- RNF135 (ring finger protein 135)
- RRP1B (ribosomal RNA processing 1B)
- SAMHD1 (SAM and HD domain containing deoxynucleoside triphosphate triphosphohydrolase 1)
- SENP7 (SUMO specific peptidase 7)
- SERINC3 (serine incorporator 3)
- SETD2 (SET domain containing 2, histone lysine methyltransferase)
- SFTPD (surfactant protein D)
- SHFL (shiftless antiviral inhibitor of ribosomal frameshifting)
- SKP2 (S-phase kinase associated protein 2)
- SLFN11 (schlafen family member 11)
- SMAD3 (SMAD family member 3)
- SMARCA5 (SWI/SNF related, matrix associated, actin dependent regulator of chromatin, subfamily a, member 5)
- STAT1 (signal transducer and activator of transcription 1)
- STAT2 (signal transducer and activator of transcription 2)
- STING1
- SYK (spleen associated tyrosine kinase)
- TBK1 (TANK binding kinase 1)
- TGFB1 (transforming growth factor beta 1)
- TICAM1 (TIR domain containing adaptor molecule 1)
- TLR3 (toll like receptor 3)
- TLR7 (toll like receptor 7)
- TLR9 (toll like receptor 9)
- TMEM120A (transmembrane protein 120A)
- TRAF6 (TNF receptor associated factor 6)
- TRIM10 (tripartite motif containing 10)
- TRIM11 (tripartite motif containing 11)
- TRIM14 (tripartite motif containing 14)
- TRIM15 (tripartite motif containing 15)
- TRIM17 (tripartite motif containing 17)
- TRIM25 (tripartite motif containing 25)
- TRIM26 (tripartite motif containing 26)
- TRIM27 (tripartite motif containing 27)
- TRIM28 (tripartite motif containing 28)
- TRIM32 (tripartite motif containing 32)
- TRIM35 (tripartite motif containing 35)
- TRIM41 (tripartite motif containing 41)
- TRIM47 (tripartite motif containing 47)
- TRIM56 (tripartite motif containing 56)
- TRIM59 (tripartite motif containing 59)
- TRIM6 (tripartite motif containing 6)
- TRIM62 (tripartite motif containing 62)
- TRIM65 (tripartite motif containing 65)
- TRIM7 (tripartite motif containing 7)
- TRIM8 (tripartite motif containing 8)
- TTC4 (tetratricopeptide repeat domain 4)
- UAP1 (UDP-N-acetylglucosamine pyrophosphorylase 1)
- UBL7 (ubiquitin like 7)
- USP20 (ubiquitin specific peptidase 20)
- VWCE (von Willebrand factor C and EGF domains)
- ZC3H12A (zinc finger CCCH-type containing 12A)
- ZDHHC1 (zinc finger DHHC-type containing 1)
- ZNFX1 (zinc finger NFX1-type containing 1)

GO term: response to virus
Any process that results in a change in state or activity of a cell or an organism (in terms of movement, secretion, enzyme production, gene expression, etc.) as a result of a stimulus from a virus.
Identifier: GO:0009615
Synonyms: response to viruses
Parent terms: is a response to other organism
Child terms with annotated genes: defense response to virus (133); cellular response to virus (33)
